GO term: negative regulation of natural killer cell cytokine production
Species: Mus musculus
Database: Gene Ontology annotations
Description: Any process that stops, prevents, or reduces the frequency, rate, or extent of natural killer cell cytokine production.
Identifier: GO:0002728
Synonyms: down regulation of natural killer cell cytokine production; down-regulation of natural killer cell cytokine production; downregulation of natural killer cell cytokine production; negative regulation of NK cell cytokine production
Parent terms: is a negative regulation of natural killer cell mediated immunity; is a negative regulation of cytokine production involved in immune response; is a regulation of natural killer cell cytokine production
Regulates: negatively regulates natural killer cell cytokine production
Aspect: biological process
Evidence codes: IMP mutant phenotype

Genes annotated directly (1):
- Cd96 (CD96 antigen): acts upstream of or within, IMP (negatively regulates natural killer cell cytokine production) PMID:24658051
